Organism: Homo sapiens
Source: Harmonizome dataset DrugBank Drug Targets
Set type: drug
Association: protein-drug associations by manual literature curation
Measurement: association by literature curation

Genes (23):
- ABCC4 (ATP binding cassette subfamily C member 4 (PEL blood group))
- ABCC5 (ATP binding cassette subfamily C member 5)
- CYP11A1 (cytochrome P450 family 11 subfamily A member 1)
- CYP19A1 (cytochrome P450 family 19 subfamily A member 1)
- PTGER1 (prostaglandin E receptor 1)
- PTGER2 (prostaglandin E receptor 2)
- PTGER3 (prostaglandin E receptor 3)
- PTGER4 (prostaglandin E receptor 4)
- SLC22A1 (solute carrier family 22 member 1)
- SLC22A11 (solute carrier family 22 member 11)
- SLC22A2 (solute carrier family 22 member 2)
- SLC22A6 (solute carrier family 22 member 6)
- SLC22A7 (solute carrier family 22 member 7)
- SLC22A8 (solute carrier family 22 member 8)
- SLC51A (solute carrier family 51 member A)
- SLC51B (SLC51 subunit beta)
- SLCO1A2 (solute carrier organic anion transporter family member 1A2)
- SLCO1B1 (solute carrier organic anion transporter family member 1B1)
- SLCO1C1 (solute carrier organic anion transporter family member 1C1)
- SLCO2A1 (solute carrier organic anion transporter family member 2A1)
- SLCO2B1 (solute carrier organic anion transporter family member 2B1)
- SLCO3A1 (solute carrier organic anion transporter family member 3A1)
- SLCO4A1 (solute carrier organic anion transporter family member 4A1)

Gene list: Dinoprostone
Link: http://www.drugbank.ca/drugs/DB00917
